Heart-L1-Lymphatic Endothelial
Homo sapiens, Enrichr library Azimuth 2023

Set type: marker genes of a cell type
Resource: https://azimuth.hubmapconsortium.org/

Genes (9):
MMRN1 NRG3 SNTG2 STOX2 PKHD1L1 ST6GALNAC3 PPFIBP1 SEMA3A RELN
